microRNA set: regulation of cellular respiration
Species: Homo sapiens
Database: miEAA, miRPathDB GO Biological process mature

microRNAs (6):
hsa-miR-210-3p, hsa-miR-3617-5p, hsa-miR-4278, hsa-miR-641, hsa-miR-92a-3p, hsa-miR-935
